thiamine-containing compound metabolic process
Caenorhabditis elegans, Gene Ontology annotations

The chemical reactions and pathways involving thiamine (vitamin B1), and compounds derived from it.

Identifier: GO:0042723
Synonyms: thiamin and derivative metabolic process; thiamin and derivative metabolism; thiamin-containing compound metabolic process; thiamine and derivative metabolic process; thiamine and derivative metabolism; thiamine-containing compound metabolism
Parent terms: is a sulfur compound metabolic process; is a pyrimidine-containing compound metabolic process
Child terms with annotated genes: thiamine metabolic process (1); thiamine diphosphate metabolic process (1); thiamine-containing compound biosynthetic process (1)
Aspect: biological process
Evidence codes: IEA electronic annotation

Genes annotated directly (1):
- tpk-1 (thiamine pyrophosphokinase 1): involved in, IEA
